miRNA catabolic process
Canis lupus familiaris, Gene Ontology annotations

The chemical reactions and pathways resulting in the breakdown of miRNA, microRNA, a class of single-stranded RNA molecules of about 21-23 nucleotides in length, which regulates gene expression.

Identifier: GO:0010587
Synonyms: microRNA catabolic process
Parent terms: is a RNA catabolic process; is a miRNA metabolic process
Child terms with annotated genes: target-directed miRNA degradation (2)
Aspect: biological process
Evidence codes: IEA electronic annotation

Genes annotated directly: involved in, IEA (5):
- SND1 (staphylococcal nuclease and tudor domain containing 1)
- LOC119876038 (protein lin-28 homolog A)
- LIN28B (lin-28 homolog B)
- DIS3L2 (DIS3 like 3'-5' exoribonuclease 2)
- TUT4 (terminal uridylyl transferase 4)

Further genes annotated to more specific terms (2):
ELOB, TENT2
